Organism: Mus musculus
Source: Mouse Genome Informatics, Mammalian Phenotype annotations of single-gene genotypes

Genes whose perturbation gives this phenotype (43):
- Npc1 (NPC intracellular cholesterol transporter 1): Npc1<m1N>/Npc1<m1N> PMID:23843985
- Egfr (epidermal growth factor receptor): Egfr<tm1Rdk>/Egfr<tm1Rdk> PMID:7630400; Egfr<tm1Wag>/Egfr<tm1Wag> PMID:7618085
- Rab38 (RAB38, member RAS oncogene family): Rab38<tm1.1Ics>/Rab38<tm1.1Ics> PMID:31399401
- Tie1 (tyrosine kinase with immunoglobulin-like and EGF-like domains 1): Tie1<tm1Sato>/Tie1<tm1Sato> PMID:9683559
- Cav1 (caveolin 1, caveolae protein): Cav1<tm1Mls>/Cav1<tm1Mls> PMID:11457855; Cav1<tm1Kur>/Cav1<tm1Kur> PMID:11498544
- Cdk10 (cyclin dependent kinase 10): Cdk10<tm1.2Kald>/Cdk10<tm1.2Kald> PMID:28886341
- Hat1 (histone aminotransferase 1): Hat1<tm1.1Mrpa>/Hat1<tm1.1Mrpa> PMID:23754951
- Vegfa (vascular endothelial growth factor A): Vegfa<tm1Pec>/Vegfa<tm1Pec> PMID:12053176; Vegfa<tm2Pec>/Vegfa<tm2Pec> PMID:12053176
- Dusp1 (dual specificity phosphatase 1): Dusp1<tm1Brv>/Dusp1<tm1Brv> PMID:16380513
- Hoxa5 (homeobox A5): Hoxa5<tm1Rob>/Hoxa5<tm1Rob> PMID:9441679
- Abca12 (ATP-binding cassette, sub-family A member 12): Abca12<tm1Shzu>/Abca12<tm1Shzu> PMID:18632686
- Abca3 (ATP-binding cassette, sub-family A member 3): Abca3<tm1Dgen>/Abca3<tm1Dgen> PMID:17540762
- Fbn1 (fibrillin 1): Fbn1<Tsk>/Fbn1<+> PMID:1587342
- Nos3 (nitric oxide synthase 3, endothelial cell): Nos3<tm1Unc>/Nos3<tm1Unc> PMID:15016731
- Zmynd10 (zinc finger, MYND domain containing 10): Zmynd10<tm1(KOMP)Wtsi>/Zmynd10<tm1(KOMP)Wtsi> PMID:29601588
- Robo1 (roundabout guidance receptor 1): Robo1<tm1Phr>/Robo1<tm1Phr> PMID:11734623
- Ctsk (cathepsin K): Ctsk<tm1Psa>/Ctsk<tm1Psa> PMID:15161653
- Mapk8ip3 (mitogen-activated protein kinase 8 interacting protein 3): Mapk8ip3<tm1Rjd>/Mapk8ip3<tm1Rjd> PMID:12897243
- Ace2 (angiotensin converting enzyme 2): Ace2<em1(ACE2)Yowa>/Ace2<em1(ACE2)Yowa> PMID:32485164
- Trps1 (transcriptional repressor GATA binding 1): Trps1<tm1.1Shiv>/Trps1<tm1.1Shiv> PMID:12446778; Trps1<tm1Ymur>/Trps1<tm1Ymur> PMID:17997399
- Man1a2 (mannosidase, alpha, class 1A, member 2): Man1a2<tm1.1Ahe>/Man1a2<tm1.1Ahe> PMID:17121831
- Nr3c1 (nuclear receptor subfamily 3, group C, member 1): Nr3c1<tm1Ljm>/Nr3c1<tm1Ljm> PMID:12165507; Nr3c1<tm1Gsc>/Nr3c1<tm1Gsc> PMID:14578211
- Pdpn (podoplanin): Pdpn<tm1Mcws>/Pdpn<tm1Mcws> PMID:12654292
- Kdm6b (KDM1 lysine (K)-specific demethylase 6B): Kdm6b<tm1Aki>/Kdm6b<tm1Aki> PMID:20729857
- Cav2 (caveolin 2): Cav2<tm1Mls>/Cav2<tm1Mls> PMID:11884617
- Zswim8 (zinc finger SWIM-type containing 8): Zswim8<em1Jtm>/Zswim8<em1Jtm> PMID:37553261
- Sftpd (surfactant associated protein D): Sftpd<tm1Haw>/Sftpd<tm1Haw> PMID:15310555; Sftpd<tm1Jhf>/Sftpd<tm1Jhf> PMID:10801980
- Pkdcc (protein kinase domain containing, cytoplasmic): Pkdcc<tm1.1Mask>/Pkdcc<tm1.1Mask> PMID:19465597
- Hck (Hck proto-oncogene, Src family tyrosine kinase): Hck<tm1Ern>/Hck<tm1Ern> PMID:12208875
- Npc2 (NPC intracellular cholesterol transporter 2): Npc2<tm1Plob>/Npc2<tm1Plob> PMID:23843985
- Gyg1 (glycogenin 1): Gyg1<tm1a(KOMP)Wtsi>/Gyg1<tm1a(KOMP)Wtsi> PMID:33219378
- Epas1 (endothelial PAS domain protein 1): Epas1<tm1Pec>/Epas1<tm1Pec> PMID:12053176
- Lpo (lactoperoxidase): Lpo<em1Zlu>/Lpo<em1Zlu> PMID:34127712
- Ndst1 (N-deacetylase/N-sulfotransferase (heparan glucosaminyl) 1): Ndst1<tm1Hgx>/Ndst1<tm1Hgx> PMID:10664446
- Fbxw7 (F-box and WD-40 domain protein 7): Fbxw7<tm1.1Iken>/Fbxw7<+> PMID:29386660
- Crh (corticotropin releasing hormone): Crh<tm1Maj>/Crh<tm1Maj> PMID:7830793
- Adra2b (adrenergic receptor, alpha 2b): Adra2b<tm1Gsb>/Adra2b<tm1Gsb> PMID:20729197
- Sgpl1 (sphingosine phosphate lyase 1): Sgpl1<Gt(OST58278)Lex>/Sgpl1<Gt(OST58278)Lex> PMID:19119317
- B4galt1 (UDP-Gal:betaGlcNAc beta 1,4- galactosyltransferase, polypeptide 1): B4galt1<tm1Shur>/B4galt1<tm1Shur> PMID:9013935
- Tmem38b (transmembrane protein 38B): Tmem38b<tm1Hta>/Tmem38b<tm1Hta> PMID:19515693
- Errfi1 (ERBB receptor feedback inhibitor 1): Errfi1<tm1Kln>/Errfi1<tm1Kln> PMID:16648858
- Slc27a4 (solute carrier family 27 (fatty acid transporter), member 4): Slc27a4<tm1.1Wsr>/Slc27a4<tm1.1Wsr> PMID:12821645
- Dpp4 (dipeptidylpeptidase 4): Dpp4<tm1(DPP4)Vlcg>/? PMID:26124093

Phenotype: thick pulmonary interalveolar septum
increased width of the tissue intervening between two adjacent pulmonary alveoli, which consists of the basement membranes of alveolar-lining epithelium (mostly type I pneumocytes) and capillary endothelium
Identifier: MP:0001179
Synonyms: thick alveolar septa; thick alveolar septum; thick interalveolar septum; thick septum interalveolare
Parent terms: is a abnormal pulmonary interalveolar septum morphology
